Gene list: REACTOME_REGULATION_OF_ENDOGENOUS_RETROELEMENTS
Species: Mus musculus
Database: MSigDB 2026.2.Mm, Reactome pathways
Description: Regulation of endogenous retroelements
Exact source: R-MMU-9842860

Members (125):
- AI987944 (expressed sequence AI987944)
- Atf7ip (activating transcription factor 7 interacting protein)
- AU041133 (expressed sequence AU041133)
- B020011L13Rik (RIKEN cDNA B020011L13 gene)
- Gm10033 (predicted gene 10033)
- Gm14325 (predicted gene 14325)
- Gm14391 (predicted gene 14391)
- Gm19965 (predicted gene, 19965)
- Gm3604 (predicted gene 3604)
- Gm45871 (predicted gene 45871)
- Gm4924 (predicted gene 4924)
- Gm5141 (predicted gene 5141)
- Gm6710 (predicted gene 6710)
- Gm7072 (predicted gene 7072)
- H2ab1 (H2A.B variant histone 1)
- H2ab2 (H2A.B variant histone 2)
- H2ab3 (H2A.B variant histone 3)
- H2ac1 (H2A clustered histone 1)
- H2ac10 (H2A clustered histone 10)
- H2ac11 (H2A clustered histone 11)
- H2ac12 (H2A clustered histone 12)
- H2ac13 (H2A clustered histone 13)
- H2ac15 (H2A clustered histone 15)
- H2ac18 (H2A clustered histone 18)
- H2ac19 (H2A clustered histone 19)
- H2ac20 (H2A clustered histone 20)
- H2ac22 (H2A clustered histone 22)
- H2ac23 (H2A clustered histone 23)
- H2ac24 (H2A clustered histone 24)
- H2ac4 (H2A clustered histone 4)
- H2ac6 (H2A clustered histone 6)
- H2ac7 (H2A clustered histone 7)
- H2ac8 (H2A clustered histone 8)
- H2aj (H2J.A histone)
- H2ax (H2A.X variant histone)
- H2az2 (H2A.Z histone variant 2)
- H2bc1 (H2B clustered histone 1)
- H2bc11 (H2B clustered histone 11)
- H2bc12 (H2B clustered histone 12)
- H2bc13 (H2B clustered histone 13)
- H2bc15 (H2B clustered histone 15)
- H2bc18 (H2B clustered histone 18)
- H2bc21 (H2B clustered histone 21)
- H2bc22 (H2B clustered histone 22)
- H2bc23 (H2B clustered histone 23)
- H2bc24 (H2B clustered histone 24)
- H2bc26 (H2B clustered histone 26)
- H2bc27 (H2B clustered histone 27)
- H2bc3 (H2B clustered histone 3)
- H2bc4 (H2B clustered histone 4)
- H2bc6 (H2B clustered histone 6)
- H2bc7 (H2B clustered histone 7)
- H2bc8 (H2B clustered histone 8)
- H2bc9 (H2B clustered histone 9)
- H3c1 (H3 clustered histone 1)
- H3c10 (H3 clustered histone 10)
- H3c11 (H3 clustered histone 11)
- H3c13 (H3 clustered histone 13)
- H3c14 (H3 clustered histone 14)
- H3c15 (H3 clustered histone 15)
- H3c2 (H3 clustered histone 2)
- H3c3 (H3 clustered histone 3)
- H3c4 (H3 clustered histone 4)
- H3c6 (H3 clustered histone 6)
- H3c7 (H3 clustered histone 7)
- H3c8 (H3 clustered histone 8)
- H3f3a (H3.3 histone A)
- H3f3b (H3.3 histone B)
- H4c1 (H4 clustered histone 1)
- H4c11 (H4 clustered histone 11)
- H4c12 (H4 clustered histone 12)
- H4c14 (H4 clustered histone 14)
- H4c16 (H4 histone 16)
- H4c17 (H4 clustered histone 17)
- H4c18 (H4 clustered histone 18)
- H4c2 (H4 clustered histone 2)
- H4c3 (H4 clustered histone 3)
- H4c4 (H4 clustered histone 4)
- H4c6 (H4 clustered histone 6)
- H4c8 (H4 clustered histone 8)
- H4c9 (H4 clustered histone 9)
- Rex2 (reduced expression 2)
- Setdb1 (SET domain, bifurcated 1)
- Trim28 (tripartite motif-containing 28)
- Zfp119a (zinc finger protein 119a)
- Zfp119b (zinc finger protein 119b)
- Zfp120 (zinc finger protein 120)
- Zfp141 (zinc finger protein 141)
- Zfp160 (zinc finger protein 160)
- Zfp317 (zinc finger protein 317)
- Zfp324 (zinc finger protein 324)
- Zfp354a (zinc finger protein 354A)
- Zfp382 (zinc finger protein 382)
- Zfp383 (zinc finger protein 383)
- Zfp454 (zinc finger protein 454)
- Zfp53 (zinc finger protein 53)
- Zfp534 (zinc finger protein 534)
- Zfp54 (zinc finger protein 54)
- Zfp677 (zinc finger protein 677)
- Zfp719 (zinc finger protein 719)
- Zfp758 (zinc finger protein 758)
- Zfp820 (zinc finger protein 820)
- Zfp872 (zinc finger protein 872)
- Zfp874b (zinc finger protein 874b)
- Zfp934 (zinc finger protein 934)
- Zfp942 (zinc finger protein 942)
- Zfp943 (zinc finger prtoein 943)
- Zfp944 (zinc finger protein 944)
- Zfp946 (zinc finger protein 946)
- Zfp947 (zinc finger protein 947)
- Zfp971 (zinc finger protein 971)
- Zfp979 (zinc finger protein 979)
- Zfp980 (zinc finger protein 980)
- Zfp981 (zinc finger protein 981)
- Zfp982 (zinc finger protein 982)
- Zfp984 (zinc finger protein 984)
- Zfp985 (zinc finger protein 985)
- Zfp987 (zinc finger protein 987)
- Zfp988 (zinc finger protein 988)
- Zfp989 (zinc finger protein 989)
- Zfp990 (zinc finger protein 990)
- Zfp991 (zinc finger protein 991)
- Zfp992 (zinc finger protein 992)
- Zfp994 (zinc finger protein 994)
- Zfp995 (zinc finger protein 995)
